Organism: Homo sapiens
Source: HGNC gene groups

Members (15):
- MTM1 (myotubularin 1)
- MTMR1 (myotubularin related protein 1)
- MTMR10 (myotubularin related protein 10)
- MTMR11 (myotubularin related protein 11)
- MTMR12 (myotubularin related protein 12)
- MTMR14 (myotubularin related protein 14)
- MTMR2 (myotubularin related protein 2)
- MTMR3 (myotubularin related protein 3)
- MTMR4 (myotubularin related protein 4)
- MTMR6 (myotubularin related protein 6)
- MTMR7 (myotubularin related protein 7)
- MTMR8 (myotubularin related protein 8)
- MTMR9 (myotubularin related protein 9)
- SBF1 (SET binding factor 1)
- SBF2 (SET binding factor 2)

Gene group: Myotubularins (MTM)
Myotubularin domain represents a region within eukaryotic myotubularin-related proteins that is sometimes found with the GRAM domain IPR004182. References: PMID:16828287.
Identifier: HGNC group 903
Parent terms: subgroup of GRAM domain containing (GRAM)
